tubulin-glycine ligase activity
Danio rerio, Gene Ontology annotations

Catalysis of the posttranslational transfer of one or more glycine residues to a specific glutamate residue on a target tubulin molecule; acts on alpha or beta tubulin.

Identifier: GO:0070738
Synonyms: tubulin glycylase activity
Parent terms: is a protein-glycine ligase activity
Aspect: molecular function
Evidence codes: IMP mutant phenotype

Genes annotated directly (2):
- ttll3 (tubulin tyrosine ligase-like family, member 3): enables, IMP PMID:19531357; IMP PMID:21262966
- ift70 (intraflagellar transport 70): enables, IMP PMID:21262966
